Organism: Escherichia coli K-12
Source: Gene Ontology annotations
Aspect: molecular function
Evidence codes: EXP inferred from experiment; IBA biological aspect of ancestor; IDA direct assay; IEA electronic annotation

Genes annotated directly (2):
- ydiB (quinate/shikimate dehydrogenase): enables, IDA PMID:12637497; IDA PMID:15596430; IEA; IBA
- aroE (shikimate dehydrogenase): enables, EXP PMID:12637497; IDA PMID:3883995; IEA; IBA

GO term: shikimate 3-dehydrogenase (NADP+) activity
Catalysis of the reaction: shikimate + NADP+ = 3-dehydroshikimate + NADPH + H+.
Identifier: GO:0004764
Parent terms: is a oxidoreductase activity, acting on the CH-OH group of donors, NAD or NADP as acceptor
